CDC42 (Homo sapiens): relations recorded in curated interaction databases (part 1 of 2)

CDC42 interacts with A2M (IntAct/BioGRID) [PMID 18230642, 18624398]; AAAS (BioGRID) [PMID 31871319]; AARS1 (BioGRID) [PMID 31478661]; AASS (BioGRID) [PMID 31871319]; ABCA1 (IntAct/BioGRID) [PMID 16443932]; ABCB7 (BioGRID) [PMID 31871319]; ABCC1 (BioGRID) [PMID 31871319]; ABCC5 (BioGRID) [PMID 31871319]; ABCD3 (BioGRID) [PMID 31871319]; ABCE1 (BioGRID) [PMID 31871319]; ABI2 (BioGRID) [PMID 31871319]; ABL2 (BioGRID) [PMID 31871319]; ACAD9 (IntAct/BioGRID) [PMID 26496610]; ACADM (BioGRID) [PMID 31478661]; ACADVL (BioGRID) [PMID 31536960]; ACBD3 (BioGRID) [PMID 31871319]; ACBD5 (BioGRID) [PMID 31871319]; ACO1 (BioGRID) [PMID 31478661]; ACO2 (BioGRID) [PMID 31478661]; ACOT7 (BioGRID) [PMID 31478661]; ACSL3 (BioGRID) [PMID 31871319]; ACSL4 (BioGRID) [PMID 31871319]; ACTB (IntAct/BioGRID) [PMID 26496610]; ACTR2 (BioGRID) [PMID 31871319]; ACTR3 (BioGRID/HPRD) [PMID 9860974, 31478661].
CDC42 interacts with ADAM9 (BioGRID) [PMID 31871319]; ADCY9 (BioGRID) [PMID 31871319]; ADD3 (BioGRID) [PMID 31871319]; ADGRE5 (BioGRID) [PMID 31871319]; ADGRL1 (BioGRID) [PMID 31871319]; ADGRL2 (BioGRID) [PMID 31871319]; ADRM1 (BioGRID) [PMID 31478661]; AFAP1 (BioGRID) [PMID 31871319]; AFDN (BioGRID) [PMID 31871319]; AFG3L2 (BioGRID) [PMID 31871319]; AGAP1 (BioGRID) [PMID 22453919]; AGAP2 (BioGRID) [PMID 22453919]; AGR2 (BioGRID) [PMID 30575818]; AHCYL1 (BioGRID) [PMID 31871319]; AHCYL2 (BioGRID) [PMID 31871319]; AHNAK (BioGRID) [PMID 26344197]; AHSG (IntAct/BioGRID) [PMID 18230642, 18624398]; AIFM1 (BioGRID) [PMID 31871319]; AKAP12 (BioGRID) [PMID 31871319]; AKR1B1 (BioGRID) [PMID 31478661]; ALDH18A1 (BioGRID) [PMID 31478661]; ALDH3A2 (BioGRID) [PMID 31871319]; ALPL (BioGRID) [PMID 31871319]; AMIGO2 (BioGRID) [PMID 31871319]; ANAPC13 (BioGRID) [PMID 31478661].
CDC42 interacts with ANK3 (BioGRID) [PMID 31871319]; ANKLE2 (BioGRID) [PMID 31871319]; ANKRD26 (BioGRID) [PMID 31871319]; ANO6 (BioGRID) [PMID 31871319]; ANTXR1 (BioGRID) [PMID 31871319]; ANXA11 (BioGRID) [PMID 31478661]; ANXA2 (BioGRID/HPRD) [PMID 17254974, 31871319]; AP2A2 (BioGRID) [PMID 31871319]; AP3D1 (BioGRID) [PMID 31478661]; APC (IntAct) [PMID 17145773, 21311754]; APEX1 (BioGRID) [PMID 31478661]; APOH (IntAct/BioGRID) [PMID 18230642, 18624398]; ARAP1 (BioGRID) [PMID 32203420]; ARAP2 (BioGRID) [PMID 32203420]; ARFGAP2 (BioGRID) [PMID 31871319]; ARFGAP3 (BioGRID) [PMID 31871319]; ARFGEF3 (BioGRID) [PMID 31871319]; ARG1 (BioGRID) [PMID 31478661]; ARHGAP1 (BIND/IntAct/DIP/BioGRID/HPRD) [PMID 9262406, 9268338, 9338791, 9407060, 9427749, 9535855 and 6 more]; ARHGAP10 (BioGRID) [PMID 11432776]; ARHGAP11B (BioGRID) [PMID 32203420]; ARHGAP17 (BioGRID) [PMID 11431473, 31871319]; ARHGAP20 (BioGRID) [PMID 32203420]; ARHGAP21 (BioGRID) [PMID 31871319]; ARHGAP22 (BioGRID) [PMID 32203420].
CDC42 interacts with ARHGAP24 (IntAct) [PMID 16862148]; ARHGAP26 (BioGRID) [PMID 11432776]; ARHGAP27 (BioGRID) [PMID 15147912]; ARHGAP31 (BioGRID/HPRD) [PMID 9786927, 32203420]; ARHGAP32 (IntAct/BioGRID) [PMID 12446789, 12819203, 12857875, 20936779, 31871319]; ARHGAP35 (IntAct/BioGRID) [PMID 9535855, 21311754]; ARHGAP39 (BioGRID) [PMID 31871319, 32203420]; ARHGAP40 (BioGRID) [PMID 32203420]; ARHGAP44 (BioGRID) [PMID 11431473]; ARHGAP45 (IntAct) [PMID 24086303]; ARHGAP5 (BioGRID) [PMID 31871319]; ARHGAP8 (BIND) [PMID 12944407]; ARHGDIA (BIND/IntAct/BioGRID/HPRD) [PMID 9490022, 10676816, 17353931, 20936779, 21900206, 24276241 and 3 more]; ARHGDIB (HPRD) [PMID 9799233]; ARHGDIG (BioGRID/HPRD) [PMID 9113980, 26344197]; ARHGEF10 (BioGRID) [PMID 32203420]; ARHGEF11 (IntAct/DIP/BioGRID) [PMID 15530360, 20936779, 31871319]; ARHGEF12 (BioGRID) [PMID 31871319]; ARHGEF15 (BioGRID) [PMID 32203420]; ARHGEF16 (BioGRID) [PMID 31871319]; ARHGEF25 (BioGRID/HPRD) [PMID 12547822]; ARHGEF26 (BioGRID) [PMID 31871319, 32203420]; ARHGEF3 (IntAct) [PMID 21311754]; ARHGEF4 (IntAct/DIP/BioGRID) [PMID 17145773, 17704816, 32203420]; ARHGEF40 (BioGRID) [PMID 31871319].
CDC42 interacts with ARHGEF6 (BIND/IntAct/BioGRID/HPRD) [PMID 15306850, 15649357, 25241761, 31871319]; ARHGEF7 (BIND/IntAct/DIP/BioGRID/HPRD) [PMID 14505571, 15649357, 16983070, 25150978, 31478661, 31871319]; ARHGEF9 (BioGRID) [PMID 32203420]; ARL13B (BioGRID) [PMID 31871319]; ARL6IP5 (BioGRID) [PMID 31871319]; ARL8B (BioGRID) [PMID 31871319]; ARMC6 (BioGRID) [PMID 31871319]; ARPC2 (BioGRID) [PMID 31871319]; ARPC3 (BioGRID) [PMID 31871319]; ARPC5 (IntAct/BioGRID) [PMID 26496610, 35271311]; ARRB1 (IntAct/BioGRID) [PMID 20936779]; ARRB2 (IntAct/BioGRID) [PMID 20936779]; ASTE1 (IntAct/BioGRID) [PMID 26496610]; ATAD1 (BioGRID) [PMID 31871319]; ATAD3A (BioGRID) [PMID 31871319]; ATAD3B (BioGRID) [PMID 31871319]; ATF6 (BioGRID) [PMID 31871319]; ATL3 (BioGRID) [PMID 31871319]; ATP11A (BioGRID) [PMID 31871319]; ATP13A3 (BioGRID) [PMID 31871319]; ATP1A1 (BioGRID) [PMID 31871319]; ATP1B3 (BioGRID) [PMID 31871319]; ATP2B1 (BioGRID) [PMID 31871319]; ATP5F1C (BioGRID) [PMID 31478661]; ATP5IF1 (BioGRID) [PMID 31478661].
CDC42 interacts with ATP5MF (BioGRID) [PMID 31478661]; ATP5MF-PTCD1 (BioGRID) [PMID 31871319]; ATP5PD (BioGRID) [PMID 31478661]; ATP6AP1 (BioGRID) [PMID 31871319]; ATP6AP2 (BioGRID) [PMID 31871319]; ATP6V0A1 (BioGRID) [PMID 31871319]; ATP6V1A (BioGRID) [PMID 31478661]; ATP6V1H (BioGRID) [PMID 26344197]; ATR (BioGRID) [PMID 31871319]; AUP1 (BioGRID) [PMID 31871319]; B2M (BioGRID) [PMID 31871319]; BAIAP2 (IntAct/DIP/BioGRID/HPRD) [PMID 11130076, 11157984, 11696321, 12504591, 14676191, 17430976 and 7 more]; BAIAP2L1 (BioGRID) [PMID 31871319]; BAP1 (BioGRID) [PMID 35446349]; BASP1 (BioGRID) [PMID 31871319]; BBX (IntAct/BioGRID) [PMID 26496610]; BCAP31 (BioGRID) [PMID 31478661, 31871319]; BCAR1 (IntAct/BioGRID) [PMID 17038317]; BCCIP (BioGRID) [PMID 31478661]; BCR (BioGRID) [PMID 9535855]; BET1 (BioGRID) [PMID 31871319]; BIN3 (BioGRID) [PMID 31871319]; BIRC2 (BioGRID) [PMID 24276241, 28661476]; BIRC3 (BioGRID) [PMID 30948266]; BLMH (BioGRID) [PMID 31478661].
CDC42 interacts with BLTP1 (BioGRID) [PMID 31871319]; BLTP3B (BioGRID) [PMID 31871319]; BMPR1A (BioGRID) [PMID 31871319]; BMPR2 (BioGRID) [PMID 31871319]; BNIP2 (BIND/BioGRID/HPRD) [PMID 10551883, 10799524, 10954711, 15652341]; BRAF (BioGRID) [PMID 31871319]; BRD10 (BioGRID) [PMID 20936779]; BRD4 (BioGRID) [PMID 32416067]; BRK1 (BioGRID) [PMID 31871319]; BRMS1 (IntAct) [PMID 21311754]; BSG (BioGRID) [PMID 31871319, 34709727]; BTF3 (BioGRID) [PMID 31478661, 33644029]; BTN3A2 (BioGRID) [PMID 31871319]; BZW2 (BioGRID) [PMID 31478661]; C1QBP (BioGRID) [PMID 31871319]; C1orf198 (BioGRID) [PMID 31871319]; C2CD2 (BioGRID) [PMID 31871319]; C2CD4C (BioGRID) [PMID 31871319]; C2CD5 (BioGRID) [PMID 31871319]; CALCOCO2 (BioGRID) [PMID 33545068]; CALM1 (IntAct/BioGRID) [PMID 31980649, 35271311]; CALM2 (IntAct/BioGRID) [PMID 31980649, 35271311]; CALM3 (IntAct/BioGRID) [PMID 31980649, 35271311]; CALML5 (BioGRID) [PMID 31478661]; CAMLG (BioGRID) [PMID 31871319].
CDC42 interacts with CANX (BioGRID) [PMID 31871319]; CAPNS1 (BioGRID) [PMID 31478661]; CAPZA1 (IntAct/BioGRID) [PMID 31980649]; CAPZB (IntAct/BioGRID) [PMID 31478661, 31980649]; CARHSP1 (BioGRID) [PMID 31478661]; CARMIL1 (BioGRID) [PMID 31871319]; CASK (BioGRID) [PMID 31871319]; CASP14 (BioGRID) [PMID 31478661]; CASP3 (IntAct/BioGRID/HPRD) [PMID 11278572, 25241761]; CASP7 (HPRD) [PMID 11278572]; CAV1 (BioGRID) [PMID 31871319]; CAVIN1 (BioGRID) [PMID 31871319]; CBARP (BioGRID) [PMID 31871319]; CBL (BioGRID) [PMID 14505571, 16356860]; CBLL1 (BioGRID) [PMID 18057010]; CBX3 (BioGRID) [PMID 31478661]; CCDC115 (BioGRID) [PMID 31871319]; CCDC28A (BioGRID) [PMID 31871319]; CCDC47 (BioGRID) [PMID 31871319]; CCDC8 (BioGRID) [PMID 31871319]; CCDC85C (BioGRID) [PMID 31871319]; CCDC88A (BioGRID) [PMID 31871319]; CCN1 (BioGRID) [PMID 31478661, 31871319]; CCNF (BioGRID) [PMID 36114006]; CD44 (BioGRID) [PMID 31871319].
CDC42 interacts with CD99 (BioGRID) [PMID 31871319]; CDC23 (IntAct) [PMID 21311754]; CDC42BPA (IntAct/BioGRID) [PMID 9418861, 15194684, 20936779, 31871319, 35271311]; CDC42BPB (IntAct/BioGRID) [PMID 20936779, 31478661, 31871319, 35271311]; CDC42BPG (IntAct/BioGRID/HPRD) [PMID 15194684]; CDC42EP1 (IntAct/BioGRID/HPRD) [PMID 16189514, 20936779, 21988832, 25416956, 31871319, 31980649 and 2 more]; CDC42EP2 (BIND/IntAct/BioGRID/HPRD) [PMID 10490598, 11035016, 20936779, 21988832, 25416956, 31478661 and 2 more]; CDC42EP3 (BIND/IntAct/BioGRID/HPRD) [PMID 9535835, 10490598, 20936779, 31478661, 31871319]; CDC42EP4 (IntAct/BioGRID) [PMID 20936779, 31478661, 31871319, 35271311]; CDC42EP5 (BioGRID/HPRD) [PMID 10490598, 11035016]; CDC42SE1 (IntAct/BioGRID/HPRD) [PMID 10816584, 20936779, 28514442, 33961781]; CDC42SE2 (IntAct/BioGRID) [PMID 10816584, 26496610, 28514442, 31871319, 31980649, 33961781]; CDC5L (BioGRID) [PMID 31478661]; CDCA3 (BioGRID) [PMID 31871319]; CDH1 (BioGRID) [PMID 18057010]; CDK5 (BioGRID) [PMID 31871319]; CDKAL1 (BioGRID) [PMID 31871319]; CDKN2A (BioGRID) [PMID 31478661, 31871319]; CEBPZ (BioGRID) [PMID 31871319]; CEMIP2 (BioGRID) [PMID 31871319]; CENPC (IntAct) [PMID 21311754]; CEP55 (BioGRID) [PMID 31871319]; CEPT1 (IntAct/BioGRID) [PMID 26496610]; CERS2 (BioGRID) [PMID 31871319]; CFHR4 (IntAct/BioGRID) [PMID 18230642, 18624398].
CDC42 interacts with CFL2 (BioGRID) [PMID 31871319]; CFTR (IntAct) [PMID 29924966, 36012204]; CGN (BioGRID) [PMID 31478661]; CHCHD3 (BioGRID) [PMID 31871319]; CHMP4B (BioGRID) [PMID 31586073]; CISD1 (BioGRID) [PMID 31871319]; CISD2 (BioGRID) [PMID 31871319]; CKAP4 (BioGRID) [PMID 31871319]; CLCC1 (BioGRID) [PMID 31871319]; CLCN7 (BioGRID) [PMID 31871319]; CLDN3 (BioGRID) [PMID 31871319]; CLDND1 (BioGRID) [PMID 31871319]; CLIP1 (BioGRID) [PMID 12110184]; CLK3 (BioGRID) [PMID 31871319]; CLPTM1L (BioGRID) [PMID 31871319]; CLPX (BioGRID) [PMID 31871319]; CLTC (BioGRID) [PMID 31871319]; CMPK1 (BioGRID) [PMID 31478661, 31871319]; CNBP (BioGRID) [PMID 31478661]; CNNM3 (BioGRID) [PMID 31871319]; CNOT1 (BioGRID) [PMID 31478661]; CNP (BioGRID) [PMID 31871319]; COA4 (BioGRID) [PMID 31536960]; COBL (BioGRID) [PMID 31871319]; COBLL1 (BioGRID) [PMID 31871319].
CDC42 interacts with COG1 (IntAct) [PMID 21311754]; COG4 (BioGRID) [PMID 35831314]; COG5 (BioGRID) [PMID 35831314]; COL1A1 (BioGRID) [PMID 31478661]; COMT (BioGRID) [PMID 31478661, 31536960]; COPA (BioGRID) [PMID 31478661]; COPE (BioGRID) [PMID 31478661]; COPG1 (BioGRID) [PMID 31478661]; COPS8 (HPRD) [PMID 15304341]; COQ8A (IntAct/BioGRID) [PMID 31871319, 32707033]; COQ8B (BioGRID) [PMID 31871319]; CORO1C (IntAct/BioGRID) [PMID 31980649]; CORO7 (BioGRID) [PMID 27143109]; COX17 (BioGRID) [PMID 31536960]; CPD (BioGRID) [PMID 31871319]; CPN1 (IntAct/BioGRID) [PMID 18230642, 18624398]; CPNE1 (BioGRID) [PMID 31871319]; CPNE8 (BioGRID) [PMID 31871319]; CPT1A (BioGRID) [PMID 31871319]; CRIM1 (BioGRID) [PMID 31871319]; CRIP2 (BioGRID) [PMID 31478661]; CSE1L (BioGRID) [PMID 31478661, 31871319]; CSN2 (IntAct/BioGRID) [PMID 20936779]; CSNK1G3 (BioGRID) [PMID 31871319]; CSPG4 (BioGRID/HPRD) [PMID 10587647].
CDC42 interacts with CTBP1 (IntAct) [PMID 31041561]; CTDSP1 (BioGRID) [PMID 31871319]; CTNNA1 (BioGRID) [PMID 31478661, 31871319]; CTNNAL1 (BioGRID) [PMID 31871319]; CTNNB1 (BioGRID) [PMID 31871319]; CTNND1 (BioGRID) [PMID 31871319]; CUL1 (BioGRID) [PMID 31871319]; CUL3 (BioGRID) [PMID 31871319, 35563538]; CUL4A (BioGRID) [PMID 30945288]; CXADR (BioGRID) [PMID 31871319]; CXCR4 (BioGRID) [PMID 31871319]; CYB5B (BioGRID) [PMID 31871319]; CYFIP1 (BioGRID/HPRD) [PMID 14676191, 31871319]; CYFIP2 (HPRD) [PMID 14676191]; DAAM1 (BioGRID) [PMID 31871319]; DAG1 (BioGRID) [PMID 31871319]; DBN1 (IntAct/BioGRID) [PMID 26496610]; DCBLD1 (BioGRID) [PMID 31871319]; DDOST (BioGRID) [PMID 31871319]; DDRGK1 (BioGRID) [PMID 31871319]; DDX18 (BioGRID) [PMID 31871319]; DDX47 (BioGRID) [PMID 31871319]; DDX50 (BioGRID) [PMID 31871319]; DDX52 (BioGRID) [PMID 31871319]; DDX54 (BioGRID) [PMID 31871319].
CDC42 interacts with DDX56 (BioGRID) [PMID 31871319]; DEF6 (BIND/BioGRID) [PMID 15023524]; DEK (BioGRID) [PMID 31478661]; DENND1A (BioGRID) [PMID 34133714]; DENND6A (BioGRID) [PMID 31871319]; DEPDC1B (BioGRID) [PMID 31871319]; DHCR7 (BioGRID) [PMID 31871319]; DHFR (BioGRID) [PMID 31478661]; DHRS2 (HPRD) [PMID 11438723]; DHRS7B (BioGRID) [PMID 31871319]; DHX30 (BioGRID) [PMID 31871319]; DIAPH1 (BioGRID) [PMID 31478661]; DIAPH2 (IntAct/BioGRID) [PMID 20936779, 31871319]; DIAPH3 (BioGRID) [PMID 15085137, 31871319]; DLD (IntAct/BioGRID) [PMID 29128334]; DLG1 (BioGRID) [PMID 31871319]; DLG5 (BioGRID) [PMID 31871319]; DNAJA3 (IntAct) [PMID 18230642, 18624398]; DNAJC10 (IntAct/BioGRID) [PMID 26496610, 31871319]; DNMBP (BioGRID) [PMID 31478661, 31871319, 32203420]; DOCK10 (BioGRID) [PMID 31871319]; DOCK11 (BioGRID) [PMID 31871319]; DOCK7 (BioGRID/HPRD) [PMID 12432077, 14676191, 18426980, 31871319]; DOCK8 (BioGRID) [PMID 15304341, 31871319]; DOCK9 (BioGRID/HPRD) [PMID 12172552, 31871319].
CDC42 interacts with DPM1 (BioGRID) [PMID 31871319]; DPYSL2 (BioGRID) [PMID 31478661]; DSC2 (BioGRID) [PMID 31871319]; DSC3 (BioGRID) [PMID 31871319]; DSG1 (BioGRID) [PMID 31478661]; DSG2 (BioGRID) [PMID 31871319]; DSP (BioGRID) [PMID 31478661]; DUT (BioGRID) [PMID 26344197]; DYNC1LI1 (BioGRID) [PMID 31871319]; DYNC2H1 (BioGRID) [PMID 31871319]; ECHS1 (BioGRID) [PMID 31478661]; ECPAS (BioGRID) [PMID 31871319]; ECT2 (BioGRID) [PMID 32929379]; EDC4 (BioGRID) [PMID 31478661]; EDF1 (BioGRID) [PMID 31478661]; EEF1E1 (BioGRID) [PMID 31478661]; EEF1G (IntAct/BioGRID/HPRD) [PMID 16169070]; EFNB1 (BioGRID) [PMID 31871319]; EFNB2 (BioGRID) [PMID 31871319]; EFR3A (BioGRID) [PMID 31871319]; EFR3B (BioGRID) [PMID 31871319]; EGFR (BioGRID) [PMID 31871319]; EGLN3 (BioGRID) [PMID 26972000]; EHBP1 (BioGRID) [PMID 31871319]; EHBP1L1 (BioGRID) [PMID 31871319].
CDC42 interacts with EHD2 (BioGRID) [PMID 31478661, 31871319]; EHD4 (BioGRID) [PMID 31478661]; EIF2AK2 (IntAct/BioGRID/HPRD) [PMID 7738010, 31478661]; EIF2AK3 (BioGRID) [PMID 31871319]; EIF2B3 (IntAct/BioGRID) [PMID 26496610]; EIF3CL (BioGRID) [PMID 31871319]; EIF3D (BioGRID) [PMID 31478661]; EIF3F (BioGRID) [PMID 31478661]; EIF5 (BioGRID) [PMID 31478661]; EIF5B (BioGRID) [PMID 31478661]; ELAVL1 (BioGRID) [PMID 19322201, 31871319]; ELOB (BioGRID) [PMID 22863883]; ELOVL1 (BioGRID) [PMID 31871319]; ELOVL2 (BioGRID) [PMID 31871319]; EMC1 (BioGRID) [PMID 31871319]; EMC2 (BioGRID) [PMID 31871319]; EMC3 (BioGRID) [PMID 31871319]; EMC4 (BioGRID) [PMID 31871319]; EMC7 (BioGRID) [PMID 31871319]; EMC8 (BioGRID) [PMID 31871319]; EMD (BioGRID) [PMID 31871319]; EPB41L1 (BioGRID) [PMID 31871319]; EPB41L3 (BioGRID) [PMID 31871319]; EPB41L4B (IntAct/BioGRID) [PMID 26496610]; EPB41L5 (BioGRID) [PMID 31871319].
CDC42 interacts with EPHA2 (BioGRID) [PMID 28205554, 31871319]; EPHA5 (BioGRID) [PMID 31871319]; EPHB4 (BioGRID) [PMID 31871319]; EPRS1 (BioGRID) [PMID 22863883, 31478661]; ERBB2 (BioGRID) [PMID 31871319]; ERBIN (BioGRID) [PMID 31871319]; ERCC3 (BioGRID) [PMID 10403766]; ERG28 (IntAct/BioGRID/HPRD) [PMID 16169070]; ERGIC2 (BioGRID) [PMID 31871319]; ERICH6 (BioGRID) [PMID 31478661]; ERLIN1 (BioGRID) [PMID 31871319]; ERRFI1 (BioGRID/HPRD) [PMID 10749885]; ESR1 (IntAct/BioGRID) [PMID 31527615]; ESR2 (BioGRID) [PMID 29509190]; ESYT1 (BioGRID) [PMID 31871319]; ESYT2 (BioGRID) [PMID 31871319]; ETF1 (BioGRID) [PMID 31871319]; ETFA (IntAct/BioGRID) [PMID 18230642, 18624398]; EXD2 (BioGRID) [PMID 31871319]; EXOC3 (BioGRID) [PMID 31871319]; EZH2 (BioGRID) [PMID 36517590]; FADS1 (BioGRID) [PMID 31871319]; FADS3 (BioGRID) [PMID 31871319]; FAF2 (BioGRID) [PMID 31871319]; FAM131B (BioGRID) [PMID 31871319].
CDC42 interacts with FAM135A (BioGRID) [PMID 31871319]; FAM13B (BioGRID) [PMID 32203420]; FAM171A1 (BioGRID) [PMID 31871319]; FAM83B (BioGRID) [PMID 31871319]; FAM89A (BioGRID) [PMID 35271311]; FAM91A1 (BioGRID) [PMID 31871319]; FANCD2 (IntAct/BioGRID) [PMID 26496610, 31871319]; FARP1 (BioGRID) [PMID 31871319]; FARSA (BioGRID) [PMID 26344197]; FASTKD2 (BioGRID) [PMID 31871319]; FAT1 (BioGRID) [PMID 31871319]; FAT4 (BioGRID) [PMID 31871319]; FBL (BioGRID) [PMID 31871319]; FCHO2 (BioGRID) [PMID 31871319]; FERMT2 (BioGRID) [PMID 31871319]; FGD1 (BioGRID/HPRD) [PMID 8969170, 32203420]; FGD2 (BioGRID) [PMID 32203420]; FGD3 (BioGRID) [PMID 18363964, 32203420]; FGD4 (BioGRID) [PMID 32203420]; FHOD1 (IntAct/BioGRID) [PMID 18786395, 21311754]; FICD (IntAct/DIP) [PMID 22266942]; FILIP1 (IntAct) [PMID 21311754]; FKBP10 (BioGRID) [PMID 31478661]; FKBP1A (BioGRID) [PMID 31478661]; FKBP3 (BioGRID) [PMID 31478661].
CDC42 interacts with FKBP8 (BioGRID) [PMID 31871319]; FKBP9 (IntAct/BioGRID) [PMID 26496610]; FLNA (HPRD) [PMID 10051605]; FLNC (BioGRID) [PMID 31478661]; FLOT1 (BioGRID) [PMID 31871319]; FLOT2 (BioGRID) [PMID 31871319]; FLRT2 (BioGRID) [PMID 31871319]; FLVCR1 (BioGRID) [PMID 31871319]; FMN2 (BioGRID) [PMID 29659741, 31871319]; FMNL1 (BioGRID) [PMID 31871319]; FMNL2 (IntAct/BioGRID) [PMID 20936779, 31871319]; FMNL3 (BioGRID) [PMID 31871319]; FNBP1 (BioGRID) [PMID 31871319]; FNBP1L (BioGRID) [PMID 15260990, 31478661, 31871319]; FNDC3A (BioGRID) [PMID 31871319]; FNTA (IntAct/BioGRID) [PMID 31980649]; FRS2 (BioGRID) [PMID 31871319]; FRYL (BioGRID) [PMID 31871319]; FTH1 (BioGRID) [PMID 31478661]; FTSJ1 (BioGRID) [PMID 31871319]; FYN (BioGRID) [PMID 31871319]; G6PD (BioGRID) [PMID 31478661]; GALNT2 (BioGRID) [PMID 31478661]; GANAB (BioGRID) [PMID 31871319]; GARRE1 (BioGRID) [PMID 31871319].
CDC42 interacts with GART (BioGRID) [PMID 31478661]; GDI1 (BioGRID/HPRD) [PMID 11583574]; GIT1 (BioGRID) [PMID 31478661, 31871319]; GIT2 (BioGRID) [PMID 31478661, 31871319]; GJA1 (BioGRID) [PMID 31871319]; GLS (BioGRID) [PMID 31478661, 31871319]; GLUD2 (BioGRID) [PMID 31871319]; GLYR1 (IntAct) [PMID 21311754]; GMIP (BioGRID) [PMID 32203420]; GNA11 (BioGRID) [PMID 31871319]; GNAS (BioGRID) [PMID 31871319]; GNB1 (BioGRID) [PMID 31478661]; GNB4 (BioGRID) [PMID 31871319]; GOLGA5 (IntAct/BioGRID) [PMID 26496610, 31871319]; GOLGA7 (BioGRID) [PMID 31871319]; GOLGA8R (BioGRID) [PMID 31871319]; GOLGB1 (BioGRID) [PMID 31871319]; GOLIM4 (IntAct/BioGRID) [PMID 26496610]; GOLT1B (IntAct/BioGRID) [PMID 26496610]; GORASP2 (BioGRID) [PMID 31871319]; GOSR2 (BioGRID) [PMID 31871319]; GPAT4 (BioGRID) [PMID 31871319]; GPR89A (BioGRID) [PMID 31871319]; GPR89B (BioGRID) [PMID 31871319]; GPRIN1 (BioGRID) [PMID 31871319].
CDC42 interacts with GRB2 (IntAct/BioGRID) [PMID 21900206, 31478661]; GRK6 (IntAct/BioGRID) [PMID 32707033]; GRSF1 (BioGRID) [PMID 31871319]; GRWD1 (BioGRID) [PMID 31478661, 31871319]; GSR (BioGRID) [PMID 31478661]; GSTM5 (BioGRID) [PMID 31478661]; GTSE1 (IntAct/BioGRID) [PMID 26496610]; H1-10 (BioGRID) [PMID 31478661]; H1-5 (BioGRID) [PMID 31478661]; H2BC13 (BioGRID) [PMID 31478661]; HACD3 (BioGRID) [PMID 31871319]; HADH (BioGRID) [PMID 31478661]; HADHB (BioGRID) [PMID 31478661]; HAUS2 (BioGRID) [PMID 31871319]; HCCS (BioGRID) [PMID 31536960]; HDAC6 (BioGRID) [PMID 35676659]; HDAC7 (IntAct/BioGRID) [PMID 32296183]; HDLBP (BioGRID) [PMID 31478661]; HEATR1 (BioGRID) [PMID 31871319]; HERC2 (IntAct/BioGRID) [PMID 20936779]; HLA-A (BioGRID) [PMID 31871319]; HLA-B (BioGRID) [PMID 31871319]; HLA-C (BioGRID) [PMID 31871319]; HLA-G (BioGRID) [PMID 31478661]; HMGB1 (BioGRID) [PMID 32203420].
CDC42 interacts with HMGN1 (BioGRID) [PMID 31478661]; HMOX2 (BioGRID) [PMID 31871319]; HNRNPA1 (BioGRID) [PMID 26344197]; HNRNPAB (BioGRID) [PMID 31478661]; HNRNPH1 (BioGRID) [PMID 26760575]; HNRNPUL2 (BioGRID) [PMID 31478661]; HPX (IntAct/BioGRID) [PMID 31980649]; HRAS (IntAct/BioGRID) [PMID 30194290, 30442762]; HSD17B10 (BioGRID) [PMID 31478661, 31871319]; HSD17B12 (BioGRID) [PMID 31871319]; HSPA1A (BioGRID) [PMID 32687490]; HSPA1B (BioGRID) [PMID 32687490]; HSPA7 (BioGRID) [PMID 32687490]; HSPB1 (IntAct/BioGRID) [PMID 31980649]; HTRA1 (IntAct) [PMID 21311754]; HYOU1 (BioGRID) [PMID 31478661]; IARS1 (BioGRID) [PMID 31478661]; IFI16 (BioGRID) [PMID 25693804]; IFNGR1 (BioGRID) [PMID 31871319]; IGF2BP1 (BioGRID) [PMID 31478661]; IGF2R (BioGRID) [PMID 31871319]; IGSF3 (BioGRID) [PMID 31871319]; IL6ST (BioGRID) [PMID 31871319]; ILK (BioGRID) [PMID 31871319]; ILVBL (BioGRID) [PMID 31871319].
CDC42 interacts with IMMT (BioGRID) [PMID 31871319]; INF2 (BioGRID) [PMID 31871319]; INS (BioGRID) [PMID 32457219]; INTS2 (BioGRID) [PMID 31871319]; IPO11 (BioGRID) [PMID 31871319]; IPO4 (BioGRID) [PMID 31871319]; IPO5 (BioGRID) [PMID 31478661]; IPO9 (BioGRID) [PMID 31871319]; IQGAP1 (IntAct/DIP/BioGRID/HPRD) [PMID 8670801, 8702968, 8798539, 9182573, 9535855, 12110184 and 11 more]; IQGAP2 (IntAct/BioGRID/HPRD) [PMID 8702968, 8756646, 31478661, 31871319, 31980649, 35271311]; IQGAP3 (IntAct/BioGRID) [PMID 26496610, 31871319, 33961781, 35271311]; IRS4 (BioGRID) [PMID 31871319]; ITCH (BioGRID) [PMID 31871319]; ITGA1 (BioGRID) [PMID 31871319]; ITGA5 (BioGRID) [PMID 31871319]; ITGA6 (BioGRID) [PMID 31871319]; ITGAV (BioGRID) [PMID 31871319]; ITGB1 (BioGRID) [PMID 31871319]; ITGB8 (BioGRID) [PMID 31871319]; ITPR1 (BioGRID) [PMID 31871319]; ITPR2 (BioGRID) [PMID 31871319]; ITPR3 (BioGRID) [PMID 31871319]; ITSN1 (BIND/IntAct/BioGRID/HPRD) [PMID 11584276, 12006984]; IVNS1ABP (IntAct/BioGRID) [PMID 31980649]; JAK1 (BioGRID) [PMID 31871319].
CDC42 interacts with JPH1 (BioGRID) [PMID 31871319]; JPT2 (BioGRID) [PMID 31478661]; JUN (IntAct) [PMID 25609649]; JUP (BioGRID) [PMID 31871319]; KARS1 (BioGRID) [PMID 31478661]; KAT5 (IntAct/BioGRID/HPRD) [PMID 16169070]; KCTD20 (HPRD) [PMID 14676191]; KCTD3 (BioGRID) [PMID 31871319]; KHDRBS1 (BioGRID) [PMID 31478661]; KIAA1549 (BioGRID) [PMID 31871319]; KIDINS220 (BioGRID) [PMID 31871319]; KIF14 (BioGRID) [PMID 31871319]; KIF17 (IntAct/BioGRID) [PMID 26496610]; KIF26B (BioGRID) [PMID 31871319]; KIFBP (BioGRID) [PMID 31871319]; KIFC3 (IntAct/BioGRID) [PMID 26496610]; KIRREL1 (BioGRID) [PMID 31871319]; KLHL7 (IntAct) [PMID 26496610]; KPNA1 (BioGRID) [PMID 31871319]; KPNA2 (BioGRID) [PMID 31478661]; KRAS (IntAct/BioGRID) [PMID 30194290]; KSR2 (IntAct/BioGRID) [PMID 32707033]; KTN1 (BioGRID/HPRD) [PMID 9535835, 31871319]; KYNU (BioGRID) [PMID 31478661]; LAMP1 (IntAct/BioGRID) [PMID 29568061].
CDC42 interacts with LAMTOR1 (BioGRID) [PMID 31871319]; LAMTOR2 (BioGRID) [PMID 31871319]; LAMTOR3 (BioGRID) [PMID 31871319]; LARS1 (BioGRID) [PMID 22863883, 31478661]; LBR (BioGRID) [PMID 31871319]; LCK (IntAct/HPRD) [PMID 16293614]; LEMD3 (BioGRID) [PMID 31871319]; LGALS1 (IntAct/BioGRID) [PMID 18230642, 18624398]; LGALS7 (BioGRID) [PMID 31478661]; LGALS7B (BioGRID) [PMID 31478661]; LGALS8 (BioGRID) [PMID 34225486]; LIMA1 (IntAct/BioGRID) [PMID 26496610, 31980649]; LLGL1 (IntAct/BioGRID) [PMID 26496610, 31871319]; LLGL2 (IntAct) [PMID 26496610]; LMAN1 (BioGRID) [PMID 31871319]; LMNB1 (BioGRID) [PMID 31871319]; LMNB2 (BioGRID) [PMID 31871319]; LNPEP (BioGRID) [PMID 31871319]; LONP1 (BioGRID) [PMID 31478661, 31871319]; LPCAT1 (BioGRID) [PMID 31871319]; LRCH1 (BioGRID) [PMID 31871319]; LRCH2 (BioGRID) [PMID 31871319]; LRCH3 (BioGRID) [PMID 31871319]; LRIF1 (BioGRID/HPRD) [PMID 16169070]; LRP10 (BioGRID) [PMID 31871319].
CDC42 interacts with LRP2 (BioGRID) [PMID 18426980]; LRP5 (BioGRID) [PMID 31871319]; LRRC59 (BioGRID) [PMID 31871319]; LRRC8A (BioGRID) [PMID 31871319]; LRRK2 (IntAct/BioGRID) [PMID 21048939, 21454543]; LRRN2 (HPRD) [PMID 12421766]; LSR (BioGRID) [PMID 31871319]; LTBR (BioGRID) [PMID 31871319]; LTK (IntAct/BioGRID) [PMID 35384245]; LYN (BioGRID) [PMID 31871319]; LYPLA1 (BioGRID) [PMID 31536960]; LYZ (BioGRID) [PMID 31478661]; LZTS2 (BioGRID) [PMID 31871319]; MACO1 (BioGRID) [PMID 31871319]; MACROH2A1 (BioGRID) [PMID 31871319]; MAGI1 (BioGRID) [PMID 31871319]; MAGT1 (BioGRID) [PMID 31871319]; MAP2K2 (BioGRID) [PMID 31871319]; MAP2K3 (BioGRID) [PMID 28205554]; MAP3K10 (BioGRID/HPRD) [PMID 9427749]; MAP3K11 (IntAct/BioGRID/HPRD) [PMID 9427749, 10799501, 20890305, 25241761, 31871319]; MAP3K13 (IntAct/BioGRID) [PMID 32707033]; MAP3K19 (BioGRID) [PMID 31478661]; MAP3K20 (IntAct/BioGRID) [PMID 26496610]; MAP3K4 (IntAct/BioGRID/HPRD) [PMID 9079650, 9305638, 25241761].
CDC42 interacts with MAP4 (BioGRID) [PMID 30217970]; MAPK6 (IntAct/BioGRID) [PMID 26972000]; MAPK8 (IntAct/BioGRID) [PMID 25241761, 25284480]; MAPK9 (IntAct/BioGRID) [PMID 25241761]; MAPRE1 (BioGRID) [PMID 31478661]; MAPT (IntAct/BioGRID) [PMID 35063084, 36634849]; MARCKS (BioGRID) [PMID 31871319]; MARCKSL1 (BioGRID) [PMID 31478661, 31871319]; MARK2 (BioGRID) [PMID 31871319]; MARK3 (BioGRID) [PMID 31871319]; MARK4 (BIND/IntAct/BioGRID/HPRD) [PMID 14676191]; MASTL (BioGRID) [PMID 31478661]; MAT2A (IntAct/BioGRID) [PMID 31980649]; MATR3 (BioGRID) [PMID 31478661]; MAVS (BioGRID) [PMID 31871319]; MBOAT7 (BioGRID) [PMID 31871319]; MCAM (BioGRID) [PMID 31871319]; MCF2 (IntAct/BioGRID) [PMID 10854437, 32203420]; MCF2L (BIND/BioGRID/HPRD) [PMID 11889037, 14701795, 31871319, 32203420]; MCM2 (BioGRID) [PMID 25963833]; MCM3AP (IntAct/BioGRID) [PMID 20936779]; MCM6 (BioGRID) [PMID 31478661]; MCM7 (IntAct/BioGRID) [PMID 21311754, 31478661]; MCU (BioGRID) [PMID 31871319]; MDFIC (BioGRID) [PMID 31871319].
CDC42 interacts with MDH1 (BioGRID) [PMID 31478661]; MDK (BioGRID) [PMID 31478661]; MDN1 (BioGRID) [PMID 31871319]; MECP2 (IntAct/BioGRID) [PMID 26496610]; MELK (BioGRID) [PMID 31871319]; MEST (BioGRID) [PMID 31871319]; METAP2 (HPRD) [PMID 7738010]; MFAP3 (BioGRID) [PMID 31871319]; MFF (BioGRID) [PMID 31871319]; MICALL1 (BioGRID) [PMID 31871319]; MIEF1 (IntAct/BioGRID) [PMID 26496610]; MKI67 (IntAct/BioGRID) [PMID 26949251]; MKRN2 (BioGRID) [PMID 32460013]; MLF2 (BioGRID) [PMID 31871319]; MMGT1 (BioGRID) [PMID 31871319]; MMS19 (BioGRID) [PMID 31871319]; MOSPD2 (BioGRID) [PMID 31871319]; MPP7 (BioGRID) [PMID 31871319]; MPZL1 (BioGRID) [PMID 31871319]; MRM1 (BioGRID) [PMID 31478661]; MRPL16 (BioGRID) [PMID 31871319]; MRPL49 (BioGRID) [PMID 31478661]; MRPS5 (BioGRID) [PMID 31871319]; MSH2 (BioGRID) [PMID 31478661]; MSH3 (IntAct/BioGRID) [PMID 26496610].
CDC42 interacts with MSRB2 (BioGRID) [PMID 31536960]; MT-CO1 (BioGRID) [PMID 20936779]; MT-ND1 (BioGRID) [PMID 31871319]; MTARC1 (BioGRID) [PMID 31871319]; MTARC2 (BioGRID) [PMID 31871319]; MTCL1 (HPRD) [PMID 14676191]; MTDH (BioGRID) [PMID 31478661, 31871319]; MTG1 (BioGRID) [PMID 31871319]; MTMR1 (BioGRID) [PMID 31871319]; MTPAP (BioGRID) [PMID 31871319]; MUC12 (IntAct/BioGRID) [PMID 20936779]; MUC13 (BioGRID) [PMID 31871319]; MYBBP1A (BioGRID/HPRD) [PMID 14676191, 31871319]; MYC (BioGRID) [PMID 35013218]; MYH10 (IntAct/BioGRID) [PMID 26496610]; MYL4 (BioGRID) [PMID 33961781]; MYL6 (BioGRID) [PMID 33961781, 35271311]; MYL6B (BioGRID) [PMID 35271311]; MYLK (IntAct/BioGRID) [PMID 32707033]; MYO18A (BioGRID) [PMID 31871319]; MYO19 (BioGRID) [PMID 31871319]; MYO1C (BioGRID) [PMID 31478661]; MYO1E (BioGRID) [PMID 31871319]; MYO6 (IntAct/BioGRID) [PMID 20936779, 31871319]; MYO9A (IntAct/BioGRID/HPRD) [PMID 16169070, 20936779, 21311754, 31871319].